# lepromatous leprosy

Organism: Homo sapiens
Source: Alliance of Genome Resources disease annotations
Evidence codes: IAGP association of genotype and phenotype; IEP expression pattern

A leprosy that results in early cutaneous lesions which consist of pale macules that are small, diffuse, and symmetric. This form of leprosy is characterized by hypoesthesia over extensor surfaces of the distal extremities, alopecia affecting lateral aspects of the eyebrows, saddle-nose deformity and oral lepromas.

Associated genes (7):
- C3 (complement C3): marker, IEP PMID:6342123
- CD163 (CD163 molecule): marker, IEP PMID:28355218; IEP PMID:22851198
- CFB (complement factor B): marker, IEP PMID:6342123
- HLA-DQA1 (major histocompatibility complex, class II, DQ alpha 1): implicated, IAGP PMID:19698125
- IL17A (interleukin 17A): marker, IEP PMID:28875310
- IL27 (interleukin 27): marker, IEP PMID:26030183
- MBL2 (mannose binding lectin 2): implicated, IAGP PMID:20650301

Identifier: DOID:10887
Synonyms: cutaneous leprosies; Cutaneous Leprosy; lepromatous leprosies; nodular leprosies; nodular leprosy; type L leprosy
Parent terms: is a leprosy
